Transcription factor: CHAMP1 (chromosome alignment maintaining phosphoprotein 1)
Species: Homo sapiens
Database: ChEA3 tissue library, ovary
Content: genes co-expressed with the factor in samples of this tissue

Co-expressed genes (300):
HNRNPD, NAF1, ASAP1, ZC3H7A, CDC7, RP11-326C3.16, PATL1, AHCTF1, RTF1, PRPS1P2, SRR, HNRNPA2B1, MAT2A, PABIR1, PBX3, SRP68, CCNK, RP11-178A10.3, ATP2A2, PTPN12, KHDRBS1, LSM12P1, MAP1LC3B, KPNA3, WASF1,
NPIPA3, EIF5B, PSME3, FUBP3, CKAP2, FBXO5, FNDC8, ZNF280C, XPA, NPIPA2, UBLCP1, OBI1, MARK1, USP14, SRSF2, ALKBH8, RABEP1, NUCLEOLIN, IPO5, HTATSF1, RAPH1, CNOT1, INO80, ARHGAP11A, GUF1,
SUZ12, WDHD1, KIF11, RAP1A, UBE2G1, RP11-404K5.1, RASGEF1C, TFDP1, SYNCRIP, MAP4K4, DDX46, PICALM, EIF3A, SMURF2P1, SMC3, SPMIP4, UBQLN1, ARL2BP, PRR14, TOP1, DHFRP1, SCAF4, BORA, RP11-452G18.2, KHSRP,
MND1, TCERG1, SNRPGP15, NOC3L, ABCE1, BAZ1B, IPO7, TAF5, ATAD2, DUXAP4, SKA3, EIF3J, DIAPH3, CKAP5, GPHN, ANP32B, CENPE, ATF4, RP11-390G14.1, HNRNPH3, OXSR1, KIF2A, RP5-1142J19.2, ELOCP19, TPX2,
UPF3A, BMS1, DDX42, AC009963.3, ANLN, AC114776.1, C8orf88, BBS7, CH17-258A22.4, CLSPN, EZH2, RNF145, PREP, GDAP1, DUSP5P1, BRD2, CYP2F2P, GSPT1, DIS3, USP7, RP11-788A1.1, CCN1, RUMY4, PHF6, PDSS1,
AC000041.10, NPIPP1, SMARCD1, THOC2, RAVER2, NUP153, RANBP9, HACD1, RAB7A, KTN1, ZBTB21, PAPOLA, SLC7A1, SUPT16H, WDR44, SLC16A1, PROSER1, SMC4, CEP170, CCDC112, HPRT1, NXPH2, NUF2, DDX1, HMMR,
NOLC1, CCDC177, SPMAP2L, LTV1, SASS6, PFN1P4, RUMY2, BMS1P12, WDR26, PPP6C, SIRT1, GOLGA8VP, PABPC1, CBX1, PGBD1, HNRNPAB, FERMT2, NBPF8, ROCK1, RP11-529F4.1, RP11-708J19.3, FAM27B, SCML2, CEP55, ULK4P1,
ELOVL4, NRDC, RCOR1, GSTM3P1, RBM26, ZNF804A, USP48, SLC35G1, B4GALT6, SEPTIN7, CCDC18, NAA15, RAC1, KIF20B, EXOSC9, TAB2, CDRT15, MAGOH2P, EIF4G3, FABP5P7, CSE1L, RP11-1252D15.1, GTF2H2C_2, PAK2, PTPN11,
LEO1, STX2, POGLUT3, PDCD6IP, CRY1, SMIM10, PPP2CA, MAFA, RP11-133L14.2, SERTAD2, ERCC6L, AP2B1, ARHGAP10, SLC25A43, FAM168B, PSPC1, CTD-3162L10.5, ADIPOR2, AFG2B, RRM2, PTP4A1, SRSF5, HSPH1, UPF3B, CH17-13I23.3,
CTD-2010I16.1, LINC03124, PARP2, SLC36A4, SRRM2, DHX33, MTMR7, PSIP1, CTCF, DBF4, SLTM, RP11-564D11.3, AC073464.7, POLR3B, FLNC, HNRNPA1P16, RUMY3, FXR2, OTUD4, PPP4R4, EIF5A2, RP3-403A15.5, FBXO30, PIMREG, BARHL2,
LUZP1, TSACC, GTF3C4, PPP1CC, RAB14, AC068134.10, STIL, CH17-232I21.1, PPRC1, TOP2A, SETD7, GTF2IP23, Z69890.1, TARDBP, VAMP7, OR7H1P, PITPNA, CWC27, ZKSCAN2, ZFP69, GSK3B, RP11-727A23.1, MED1, AC016629.7, SNRPGP4,
RP11-89K11.1, PSMC3IP, TPR, RP1-138B7.6, WASF3, SRSF1, EIF4A1P2, NUP58, MCTS2, CTD-2021K4.1, WDR5, CTR9, IGF2BP2, PALS2, ASPM, RP4-657E11.10, GLMN, TMEM131, ATF7, RP11-452J6.2, RP11-50D9.4, NAP1L4, DUX4L37, MRFAP1, GNA12
